# HSF1 (heat shock transcription factor 1)

Organism: Homo sapiens
Source: ChEA3 tissue library, other lower GI
Content: genes co-expressed with the factor in samples of this tissue

Co-expressed genes (300):
GNB2 FAM234A EDF1 E4F1 BSG STUB1 BCAP31 RALY WDR13 NAPA NR1H2 SHARPIN COPE RELA MRPL41 MAF1 HM13 MIF SLC25A39 TCF25 AUP1 FKBP2 FKBP8 PRPF6 CTDNEP1
CHMP2A CENPB GADD45GIP1 YIPF2 MYDGF DYNLRB1 TECR ATP5F1D COX5B GPS2 GIPC1 MED16 ARF5 NUDC GFUS CRIP2 FASTK VPS28 ASPSCR1 EIF1 SCAMP4 ATP6V0B PPP2R1A RPS15 ATP5ME
BRD4 MIEN1 SMARCA4 UBXN11 UQCRQ SSR4 SDF2L1 PDAP1 EIF4E2 ABCF1 CLPTM1L CDK2AP2 SH3BGRL3 CPTP LTBR FAM50A MAP1S SURF6 FAU SSU72 RFX1 NHERF2 RPS28 TRAPPC5 PI4KB
BLOC1S1 FAAP20 OST4 CORO1B CDC37 ADRM1 SLC75A1 PET100 SELENOW MED25 RHBDD3 UQCR10 METTL26 CHLSN SIL1 LYPLA2 RBM10 TMEM258 S100A11 GPAA1 NDUFV3 ARFGAP2 TMEM219 TMEM134 NFIC
TMA7 UBL5 GPR108 PPDPF PELP1 COX6A1 PSMC5 SERF2 MCRS1 ARHGDIA NDUFA3 GUK1 RUVBL2 CD63 NMT1 AURKAIP1 YIPF3 HSPBP1 OTUB1 NDUFA13 CISD3 COX7A2 COX7C ZNHIT1 CDK11B
HMG20B ABCB8 GPX4 H2AJ ATP5MF HNRNPM PQBP1 KRTCAP2 GNPTG SPPL2B DDRGK1 PLOD3 CSTB UBE2J2 TALDO1 NDUFS5 MRPL52 SSNA1 UBXN6 MAP2K7 C19orf25 LRSAM1 CIAO3 ERP29 CST3
TUBB4B HINT1 UBE2M NDUFB10 RPL27A ROMO1 GMPPB NAA10 RAD9A UQCR11 SELENOS DDX27 PGLS GOLGA2 MICOS13 COX4I1 ID1 SRP14 COX8A GTF2F1 PSMG3 POLR2I SYF2 PHYHD1 PRKCSH
POLR2L CCDC12 XAB2 EIF2S2 LMAN2 POLRMT NELFE ELOB PSMC3 EIF3C IDH2 DALRD3 CRELD2 MRPL55 PSMB3 NME3 PTPA ATP6V0C NDUFA2 CIB1 CLPP TBL3 NAGLU COX6B1 RPL36AL
KDELR1 NMRAL1 MYO1C RPS21 GATD1 CNPY3 SART1 ATP5IF1 RPL36 PHPT1 NDUFB11 NDUFB4 GPS1 ATP6V1F NDUFB9 OCEL1 KIF22 PPP1R14B IDH3G PTOV1 AP4M1 CLASRP CIAO2B DDT TMEM208
ZDHHC12 GABARAP PRDX5 AP2A2 SIGIRR SNRNP35 GPX1 NDUFB7 NDUFC1 ARL8A RNF181 GCAT NDUFS7 ID3 DMWD AP3D1 C19orf53 ATP5F1E NANS PLEKHM2 EMC10 NDUFS8 NME2 LAMTOR2 NDUFB8
PHKG1 TSPO GSTP1 RAB13 ATP13A1 C1orf35 CCDC107 MRPS26 ENKD1 EIF3CL TIMM17B RPL38 PSMA7 SMG9 TBCA DYNLL1 PHB1 TRAPPC6A TOM1 HSPB1 BSCL2 MVB12A TRMT112 ZDHHC24 UBA52
COA3 EBP MAN1B1 COMMD4 ARPC1B C11orf98 SPOUT1 ATAD3A RBCK1 POLR2J LONP1 PFDN1 DPM3 COX17 GMPPA SNU13 NDUFB2 SF3B4 MOB3A SNRPD3 EMX2 DPP9 BRD3 RPS19BP1 PTGES2
